Organism: Homo sapiens
Source: miEAA, miRTarBase mature

microRNAs (2):
hsa-miR-92b-3p hsa-miR-1180-3p

microRNA set: GRHPR
